Organism: Drosophila melanogaster
Source: Gene Ontology annotations
Aspect: cellular component
Evidence codes: HDA high-throughput direct assay; IBA biological aspect of ancestor; IDA direct assay; IEA electronic annotation

Genes annotated directly (16):
- Ald1 (Aldolase 1): located in, IDA PMID:12756285
- ball (ballchen): located in, IDA PMID:26251439; IEA
- bt (bent): is active in, IBA
- dia (diaphanous): is active in, IDA PMID:32980309
- Gapdh1 (Glyceraldehyde 3 phosphate dehydrogenase 1): located in, IDA PMID:12756285
- Gpdh1 (Glycerol-3-phosphate dehydrogenase 1): located in, IDA PMID:12756285
- mask (multiple ankyrin repeats single KH domain): located in, IDA PMID:26251439; IEA
- mib2 (mind bomb 2): located in, IDA PMID:18216171
- Obsc (Obscurin): located in, IDA PMID:17316686; IDA PMID:22467859; IDA PMID:26251439; HDA PMID:26896675; 1 more
- Pax (Paxillin): located in, IEA
- Pgk (Phosphoglycerate kinase): located in, IDA PMID:12756285
- Pglym78 (Phosphoglyceromutase 78): located in, IDA PMID:12756285
- Prm (Paramyosin): located in, HDA PMID:26896675
- tmod (tropomodulin): is active in, IDA PMID:32980309
- Tpi (Triose phosphate isomerase): located in, IDA PMID:12756285
- zormin (zormin): located in, IDA PMID:16450058; IDA PMID:17316686; IEA

GO term: M band
The midline of aligned thick filaments in a sarcomere; location of specific proteins that link thick filaments. Depending on muscle type the M band consists of different numbers of M lines.
Identifier: GO:0031430
Synonyms: M disc; mesophragma
Parent terms: is a cellular anatomical structure; part of A band
